Set: phosphatidylinositol binding (GO:0035091)
Species: Danio rerio
Database: FishEnrichr library GO Molecular Function 2018
Set type: genes annotated to a Gene Ontology molecular function

Genes (56):
si:ch211-215c18 itpr2 snx17 tulp1a pitpnb snx1b dennd1a mppe1 thy1 aida hip1 tulp3 si:dkey-76b14 esyt1a rufy3 rufy1 ncf4 dapp1 itpr3 itpr1b snx27b sh3pxd2aa esyt3 sh3yl1 plekhf2
ncf1 sh3pxd2b plrdgb noxo1a snx27a tub wdr35 esyt2a si:dkey-220f10 plekhf1 si:dkeyp-69c1 tulp1b snx1a esyt1b tulp4b si:ch211-204d2 plekha1a dennd1b rufy2 esyt2b pitpnab pitpnaa pard3ab tulp4a pard3bb
noxo1b pitpnc1b pitpnbl plekha1b sh3pxd2ab hip1rb
